Organism: Xenopus laevis
Source: Alliance of Genome Resources disease annotations
Evidence codes: IEA electronic annotation

Associated genes (2):
- snx10.S (sorting nexin 10 S homeolog): implicated via orthology, IEA based on SNX10 (Hsa)
- snx10.L (sorting nexin 10 L homeolog): implicated via orthology, IEA based on SNX10 (Hsa)

Disease: autosomal recessive osteopetrosis 8
An osteopetrosis characterized by autosomal recessive inheritance that has material basis in homozygous mutation in the SNX10 gene on chromosome 7p15.
Identifier: DOID:0110940
Synonyms: OPTB8; SNX10-RELATED CONDITION
Parent terms: is a autosomal recessive disease; is a osteopetrosis
